Relations of Homo sapiens GLP2R in curated interaction databases, through Pathway Commons

GLP2R interacts with CALM1 (BIND/HPRD) [PMID 15670850]; CALM2 (BIND/IntAct/HPRD) [PMID 15670850]; CALM3 (BIND/HPRD) [PMID 15670850]; GCG (HPRD) [PMID 11738243]; TRIM54 (IntAct/BioGRID) [PMID 31391242].